microRNA set: ZNF189
Species: Homo sapiens
Database: miEAA, miRTarBase mature

microRNAs (4):
- hsa-miR-3622b-5p
- hsa-miR-589-3p
- hsa-miR-6512-5p
- hsa-miR-892c-5p
